Organism: Rattus norvegicus
Source: Rat Genome Database, Mammalian Phenotype annotations

Genes whose perturbation gives this phenotype (2):
- Cacna1c (calcium voltage-gated channel subunit alpha1 C): PMID:29800644
- Htt (huntingtin): PMID:12620967

Phenotype: cognitive inflexibility
inability to change attention or a cognitive behavior as an adaptation to the demands of external stimuli
Identifier: MP:0014115
Synonyms: impaired mental flexibility; impaired task switching behavior; impaired task switching behaviour
Parent terms: is a abnormal cognition
